primary cell septum disassembly
Candida parapsilosis CDC317, Gene Ontology annotations

Dissolution of the primary septum during cell separation.

Identifier: GO:0030994
Synonyms: hydrolysis of primary cell septum; primary cell septum hydrolysis
Parent terms: is a cellular component disassembly; part of septum digestion after cytokinesis
Aspect: biological process
Evidence codes: IEA electronic annotation

Genes annotated directly (1):
- ENG1 (endo-1,3(4)-beta-glucanase): acts upstream of or within, IEA
